# ZFP37 (ZFP37 zinc finger protein)

Organism: Homo sapiens
Source: ChEA3 tissue library, endocrine glands
Content: genes co-expressed with the factor in samples of this tissue

Co-expressed genes (300):
BTF3P2, AC073264.10, PTMAP4, AC000089.3, NAA16, MRPL53, RPL7P32, RP11-762I7.5, AP000344.4, AC007318.5, CEP15, RPS10P2, CCNB3, ATP6V0D2, PCDHGB8P, PIH1D1, MED10, TTLL6, STKLD1, ZRANB3, RPS16P9, RPL7AP34, SMUG1, URGCP-MRPS24, TMEM79,
PSMC3IP, BCL2L12, RBM34, OSR1, STRA13, ATP13A5, VIPAS39, PTMAP5, ASGR1, AC002985.3, HRH4, EVPLL, CENPP, ERCC3, TWNK, ZNF852, CIDECP1, RP11-371E8.4, SCGB3A2, HMGB1P10, H2BC12, RPL23AP48, IPPK, AC006011.4, RP11-831H9.11,
MIER1, NOP10, EIF3FP3, GUSBP5, RPS18P12, MCM9, PLA2G4B, RPL15P3, PES1, RGS13, FABP7, GMDS, C2orf78, ORC3, RP11-361M4.1, IGLV3-15, CFC1B, ADRA1D, RP11-455B2.9, NLRP2B, FUNDC2P2, TK1, THA1P, CFC1, VRTN,
BRI3BPP1, HIGD2A, FATE1, LA16C-60G3.7, MTHFD1P1, HAUS8, AC005722.4, NUTM2G, RP13-444K19.1, ST13P19, AKR1B1P1, RP11-420K14.6, U2SURP, TRIM21, RP11-546B8.1, RPL13AP20, RPL26P30, SPOUT1, ST13P5, IFRD2, RP11-20O24.1, HNRNPA1P26, PKIG, GOLGA8G, ARGFXP2,
SPDYE12, SPRN, TUBA4B, ZNF277, RP11-296A18.5, E2F6, CTD-2620I22.2, RP11-193H5.7, RPL3P5, SHLD1, RP11-30B1.1, MED15P7, MED15P1, POTEJ, RPL23AP81, CTC-428G20.1, RP11-569G9.7, RP11-210H10__A.1, C9orf152, AC073869.2, OR4A46P, ZNF764, RP1-172I22.1, GS1-388B5.1, RP11-404G16.2,
RP11-507E23.1, BPIFA1, GAPDHP75, ZFP1, COX6B1P4, PHF7, RPL7P8, DHRS4L1, ARRDC5, RPL29P3, RP1-40G4P.1, ST13P13, OR5BK1P, AC018865.5, CATSPER2P1, AC083873.4, TOR2A, RP11-597A11.3, RPL36P18, GABRG2, ZNF717, HMGN1P38, MTND2P21, XKRX, NNAT,
RP11-229P13.27, COX7A2P1, NUDT6, PRDM6, RP11-193H5.8, RPL7AP26, TBC1D25, RPL34P18, HOXC4, LRWD1, SLC25A17, NCOR1P1, RP11-863K10.4, GLRX3, TUBB8P8, ACOT8, UBE2SP2, ZDHHC19, PCDHGA3, AC004987.9, LSMEM2, RP3-423B22.5, GOLGA2P9, RP11-685B14.1, PAXIP1,
UFSP2, MTND4P26, NANOGNB, RASA4CP, RPS2P32, SRP9P1, ACTG1P12, EIF4A2P4, RMC1, SNX5P1, RP11-204C16.4, PPP1R3F, PRELID1P1, WDR20, PIERCE2, ZNF671, ARRB2, PRAMEF19, RPSAP14, AC009133.22, MRGBP, RP11-146N23.1, COX20P1, RAX2, MTCO1P15,
CTD-2616J11.11, ZNF226, EPS15P1, GOLGA8S, CTD-2666L21.2, GTF3C6, LRRIQ3, TRPM1, UPF2, RPSAP11, SUPT3H, COX7A1, RP11-12A2.1, E2F5, FRG1JP, NGLY1, DHDDS, AC009961.2, CHCHD2P5, RPS7P14, SH2D7, RP11-439L8.2, CTD-2643K12.1, NOS2P3, CTB-159G17.4,
EEF1A1P36, TMEM219, COL9A1, SHC4, RP11-76E16.2, PABPC1L2A, CASP9, RP11-330L19.1, AC005176.2, RP11-494K3.2, HMGB1P1, SPDYE11, RPS2P7, PRDX1P1, TUBBP9, PDCD6, TIMM10, TRMT5, RASA4DP, POLR3C, EEF1A1P29, RP11-1023L17.2, GGT6, RPL26P19, WDR70,
OVCA2, AL161905.1, STOML2, MRM3, ZNF546, SPDYE15, C1orf122, ZCCHC10, DUS3L, AIFM3, UQCC4, ZHX1-C8orf76, BLACE, NUDT5, ADORA2A, SLC22A20P, TBX18, CELA2B, COP1, RP1-274L7.4, PLK5, CRYZL1, PAF1, DACH2, HSPA8P5,
TRPT1, OR11K1P, SERBP1P5, BPI, MAD1L1, ZNF836, RP11-136I13.1, C5, SIRT3, PABPC1P11, PNOC, UROD, PANK4, GTF2H2B, CFAP107, WASHC3, AL135787.1, SLC4A1AP, FTLP1, FTLP14, RP11-339A7.1, TOR1A, RP11-114G11.3, ZNF625, C11orf65
